# Bosutinib

Organism: Homo sapiens
Source: DSigDB
Evidence: approved drug, PubChem bioassay activity

Targets (199):
- CSF1R (colony stimulating factor 1 receptor): Kd 0.38 uM
- CHEK2: Kd 0.12 uM
- RPS6KA6 (ribosomal protein S6 kinase A6): Kd 2.7 uM
- STK33: Kd 0.037 uM
- EPHA8: Kd 0.009 uM
- MAP3K3 (mitogen-activated protein kinase kinase kinase 3): Kd 0.054 uM
- CDK16: Kd 2.4 uM
- ROCK2: Kd 0.36 uM
- TEC: Kd 3.2 uM
- PDGFRB: Kd 0.2 uM
- EPHA5: Kd 0.027 uM
- MST1R: Kd 6.3 uM
- PRKD3: Kd 4.6 uM
- MAP2K1: Kd 0.019 uM
- PKN2: Kd 3.2 uM
- LYN: Kd 0.0042 uM
- IRAK1: Kd 0.6 uM
- FRK: Kd 0.0014 uM
- TNNI3K (TNNI3 interacting kinase): Kd 0.17 uM
- SRMS (src-related kinase lacking C-terminal regulatory tyrosine and N-terminal myristylation sites): Kd 0.1 uM
- TSSK1B: Kd 4.6 uM
- NPM1: IC50 0.15 uM; IC50 0.2 uM
- PRKCQ (protein kinase C theta): Kd 0.91 uM
- RIPK2: Kd 3.7 uM
- GRK4: Kd 4.9 uM
- NTRK2: Kd 1.2 uM
- EPHB2: Kd 0.0084 uM
- BMP2K: Kd 0.35 uM
- PTK2B (protein tyrosine kinase 2 beta): Kd 0.39 uM
- MAP4K1: Kd 0.015 uM
- EPHB1: Kd 0.033 uM
- SYK: Kd 0.29 uM
- PRKCE (protein kinase C epsilon): Kd 2.4 uM
- ITK: Kd 1.7 uM
- BMX: Kd 0.2 uM
- RIOK1 (RIO kinase 1): Kd 2.2 uM
- PAK2: Kd 1.9 uM
- RPS6KA2: Kd 3.2 uM
- CSK: Kd 0.032 uM
- SRC: Kd 0.001 uM; IC50 0.0012 uM; IC50 0.0036 uM; IC50 0.0038 uM
- STK32A: Kd 1.8 uM
- HIPK3: Kd 3.2 uM
- MAP3K20: Kd 0.08 uM
- PKN1: Kd 2.9 uM
- CASK: Kd 0.83 uM
- MAP3K12: Kd 0.67 uM
- CSNK1D: Kd 0.24 uM
- MAPK7 (mitogen-activated protein kinase 7): Kd 2.3 uM
- CAMK1D: Kd 0.55 uM
- SIK3 (SIK family kinase 3): Kd 0.064 uM
- FGR: Kd 0.0063 uM
- EPHA6 (EPH receptor A6): Kd 1.1 uM
- PLK2: Kd 0.96 uM
- NUAK2 (NUAK family kinase 2): Kd 0.22 uM
- TNK2: Kd 0.029 uM
- STK4: Kd 0.19 uM
- EPHA3: Kd 0.0058 uM
- MYLK: Kd 0.49 uM
- RET: Kd 3.8 uM; Kd 4.2 uM; Kd 4.8 uM
- PDGFRA: Kd 5.1 uM
- MAP3K4: Kd 0.11 uM
- TLK1: Kd 0.57 uM
- FYN: Kd 0.011 uM
- MAP4K2: Kd 0.0031 uM
- NTRK1: Kd 3.1 uM
- PRKAA1 (protein kinase AMP-activated catalytic subunit alpha 1): Kd 3.9 uM
- RIOK3 (RIO kinase 3): Kd 1.6 uM
- BCR: IC50 0.02 uM
- EPHA2: Kd 0.018 uM
- EGFR: Kd 0.018 uM; Kd 0.023 uM; Kd 0.026 uM; Kd 0.029 uM
- CAMK2A: Kd 4.5 uM
- JAK3: Kd 1.2 uM
- NEK11: Kd 0.65 uM
- MAP3K7: Kd 0.1 uM
- CAMK2G: Kd 3.6 uM
- AXL: Kd 0.052 uM
- CAMKK2: Kd 0.78 uM
- LRRK2: Kd 0.5 uM; Kd 0.83 uM
- TYRO3: Kd 0.061 uM
- STK35 (serine/threonine kinase 35): Kd 0.002 uM
- BMPR2: Kd 0.58 uM
- CLK1: Kd 0.6 uM
- MATK: Kd 5.8 uM
- ANKK1: Kd 2.1 uM
- ERBB4: Kd 0.026 uM
- STK24: Kd 0.38 uM
- MAP3K19: Kd 0.016 uM
- CDK14: Kd 1.4 uM
- MAP3K11: Kd 2.7 uM
- GAK: Kd 0.0013 uM
- SRPK3: Kd 3.9 uM
- SLK: Kd 0.0047 uM
- NUAK1: Kd 5.9 uM
- TAOK1: Kd 1.3 uM
- LTK: Kd 3.0 uM
- CLK2: Kd 1.7 uM
- KIT: Kd 0.073 uM; Kd 0.13 uM; Kd 0.18 uM; Kd 0.27 uM
- MAP3K9: Kd 2.7 uM
- CLK4: Kd 3.2 uM
- MYO3B: Kd 2.3 uM
- ALK: IC50 0.15 uM; IC50 0.2 uM; Kd 0.69 uM
- VRK2: Kd 0.71 uM
- DMPK: Kd 0.091 uM
- SIK2: Kd 0.029 uM
- TIE1: Kd 2.9 uM
- PHKG1: Kd 0.34 uM
- IRAK4: Kd 0.36 uM
- MAP2K6: Kd 1.3 uM
- ZAP70 (zeta chain of T cell receptor associated protein kinase 70): Kd 1.6 uM
- WEE1: Kd 0.51 uM
- CLK3: Kd 0.3 uM
- PKMYT1: Kd 0.35 uM
- MAP2K3: Kd 2.6 uM
- DDR2: Kd 0.14 uM
- ERBB2: Kd 2.5 uM
- GRK7: Kd 1.7 uM
- EPHB4: Kd 0.0092 uM
- MAP3K2: Kd 0.03 uM
- CIT (citron rho-interacting serine/threonine kinase): Kd 2.4 uM
- STK36: Kd 0.57 uM
- CDK7: Kd 1.2 uM
- MAP2K5: Kd 0.0082 uM
- ERBB3: Kd 0.00077 uM
- MAP4K5: Kd 0.0005 uM
- MAP2K4: Kd 2.6 uM
- CSNK1A1L: Kd 2.6 uM
- RPS6KA3: Kd 1.2 uM
- EPHB6: Kd 3.0 uM
- TEK: Kd 3.9 uM
- TLK2: Kd 2.1 uM
- ULK2: Kd 0.45 uM
- MAP3K13: Kd 0.48 uM
- CDK15: Kd 1.6 uM
- MINK1: Kd 0.0032 uM
- LCK: Kd 0.00059 uM
- NLK: Kd 2.2 uM
- FES: Kd 0.33 uM
- HUNK: Kd 5.0 uM
- FLT3: Kd 1.0 uM; Kd 1.1 uM; Kd 2.2 uM; Kd 2.9 uM
- MAP2K7: Kd 5.3 uM
- MAST1: Kd 0.35 uM
- PRKCD (protein kinase C delta): Kd 1.6 uM
- MAP4K3: Kd 0.0051 uM
- DSTYK: Kd 0.38 uM
- JAK2: Kd 1.1 uM
- TAOK2 (TAO kinase 2): Kd 1.9 uM
- STK10: Kd 0.007 uM
- TAOK3: Kd 0.34 uM
- DDR1: Kd 0.12 uM
- HCK: Kd 0.0034 uM
- MAP4K4: Kd 0.0082 uM
- NEK2: Kd 1.6 uM
- EPHA1: Kd 2.3 uM
- EIF2AK1: Kd 0.63 uM
- TXK: Kd 0.072 uM
- CSNK1E: Kd 0.11 uM
- MET: Kd 2.2 uM; Kd 3.1 uM; Kd 6.8 uM
- PAK1: Kd 2.3 uM
- HIPK2: Kd 1.9 uM
- IKBKE: Kd 0.053 uM
- MERTK: Kd 0.11 uM
- HIPK1: Kd 0.52 uM
- PAK3: Kd 5.7 uM
- WEE2: Kd 0.094 uM
- TBK1 (TANK binding kinase 1): Kd 0.25 uM
- RPS6KB1: Kd 0.66 uM
- STK26: Kd 0.037 uM
- STK3: Kd 0.37 uM
- MYO3A: Kd 6.2 uM
- FER: Kd 0.36 uM
- EPHB3: Kd 0.21 uM
- SIK1: Kd 0.03 uM
- ULK1: Kd 1.2 uM
- STK25 (serine/threonine kinase 25): Kd 0.9 uM
- YES1: Kd 0.004 uM
- CHEK1: Kd 3.0 uM
- BLK: Kd 0.0033 uM
- DCLK3: Kd 5.4 uM
- TNIK: Kd 0.031 uM
- NTRK3: Kd 3.4 uM
- TYK2: Kd 4.5 uM; Kd 6.5 uM
- PTK2 (protein tyrosine kinase 2): Kd 0.57 uM
- AAK1: Kd 2.3 uM
- EIF2AK4 (eukaryotic translation initiation factor 2 alpha kinase 4): Kd 0.27 uM
- PHKG2: Kd 1.3 uM
- MAP2K2: Kd 0.0099 uM
- EPHA4: Kd 0.018 uM
- ROCK1: Kd 0.87 uM
- BTK: Kd 0.0048 uM
- ULK3: Kd 0.46 uM
- ABL1: Kd 2.9e-05 uM; Kd 3.6e-05 uM; Kd 3.7e-05 uM; Kd 3.9e-05 uM
- ABL2: IC50 0.001 uM; Kd 0.0015 uM
- CSNK1A1: Kd 0.28 uM
- PLK1: Kd 1.8 uM
- STK39: Kd 3.7 uM
- NIM1K: Kd 1.5 uM
- MAP3K1: Kd 4.4 uM
- PIP5K1A: Kd 3.3 uM
- HIPK4: Kd 0.13 uM
